PMC6756037-41375 2019 392 MOESM8 ESM.xlsx-PC Up And H3K27me3 In prePB PB-Unnamed 2
Homo sapiens, Enrichr library Rummagene signatures

Study: PMC6756037
Set type: gene sets mined from supplementary tables of open-access papers
Resource: https://rummagene.com/

Labelled up (170):
AAK1, ABHD4, ACO1, ADA, ADAM10, ANXA5, ARSA, ARSB, ASTN2, ATL1, ATP7A, ATP8B2, B3GNT9, BCAN, BCAS3, BCL2, BET1, BLZF1, BMP6, C4A, C4B, C4B_2, C8orf44-SGK3, CACNG4, CADM1,
CALU, CAPN2, CAV1, CDK5, CHST11, CHST15, CLCN3, CLN3, CLOCK, COG3, COL24A1, CREBL2, CSGALNACT1, CTSB, CYP2E1, CYTH4, CYTIP, DHDDS, DIPK1A, DNAJC6, DNASE2, DST, EBAG9, EDEM2, EHD4,
ERAP1, ERGIC2, ESR1, FCRL3, FCRL5, FGF7, FKBP11, FYCO1, GALNT2, GAS6, GATA3, GNPNAT1, GOLPH3L, HSPA13, ICMT, IFI27, IFI27L1, IFI27L2, IGF1, IGF2R, INSIG2, ITM2B, ITM2C, KCNA2, KCNN3,
LAMP3, LIPA, LMAN1, LMF1, LY96, MAN1A2, MANEAL, MFF, MIA3, MX1, MX2, MYO1D, NAGLU, NEU1, NMT2, NOD2, NUCB2, NUP42, OAS1, OAS2, P2RX1, P2RX4, PAM, PDIA5, PGAP1,
PLSCR1, PMEPA1, POGLUT3, PRCP, PRDX1, PRKCD, PRKCI, PRRC1, PRSS16, PSAP, PTCH1, PTP4A3, RABGAP1L, RCN1, RDH10, RDX, RHBDD3, RHOU, RNASEL, RPN1, RRAGD, RRBP1, RTN3, SDC1, SEC61A1,
SGK1, SGK3, SIL1, SIRT4, SIX5, SLA, SLC11A2, SLC35C1, SLC7A11, SNX18, SNX27, SP100, SRPRB, SSC5D, SSR3, SSR4, ST3GAL5, ST6GALNAC4, STAMBP, STX17, SYTL3, TBC1D20, TBC1D2B, TLR7, TM9SF2,
TMED9, TMEM106B, TMEM117, TMEM33, TMEM50B, TMEM9, TRAPPC9, TRIP11, TRPV6, UBE2J1, UBE2L3, UBE2L5, UGGT2, VAC14, VPS26B, WFS1, WNT5B, YIF1A, YIPF4, ZDHHC9
